Organism: Schizosaccharomyces pombe
Source: PomBase single-locus phenotype annotations

Genes whose perturbation gives this phenotype (3):
- cdc17 (ATP-dependent DNA replication ligase Cdc17): cdc17-K42 (amino_acid_mutation, Not assayed or wild type, Other) PMID:10712506
- pms1 (MutL family mismatch-repair protein Pms1): pms1delta (deletion, reporter gene assay) PMID:14599746
- top2 (DNA topoisomerase II): top2-191 (unknown, Not assayed or wild type, Other) PMID:10712506

Phenotype: increased insertion/deletion frequency
A cell phenotype observed in the vegetative growth phase of the life cycle in which insertion or deletion mutations occur at a higher frequency than normal.
Identifier: FYPO:0006689
Synonyms: increased insertion or deletion frequency
Parent terms: is a mutator
